PMC10203235-Table3.xlsx-healthy MSC secretome-Secretome Of Healthy MSCs MSC
Homo sapiens, Enrichr library Rummagene transcription factors

Study: PMC10203235
Set type: gene sets mined from supplementary tables of open-access papers
Resource: https://rummagene.com/

Genes (68):
CDCA5 AURKA ELMO2 HGF TYMS PDGFD MMP19 CRIM1 MMP3 CXCL10 ANGPT1 CDC20 PLCD1 CCNB2 TP53 EFNB2 LIF YWHAG AKT1 TSG101 CCNA2 MTDH SFRP1 THBS2 JAG1
ENG TOP2A NDNF KAT6A MMP2 ADD1 HMOX1 CCBE1 CDKN2A HSPA8 SPON2 GDF15 FN1 TMSB4X SFN PCLAF NOTCH3 MMP1 NRCAM HSPD1 FGF2 VEGFA AAMP RIC8A PTN
PDGFRL NUSAP1 RASA1 NEDD4 HSPH1 ESM1 YWHAH IGFBP7 STC1 SERPINE1 ABI1 CXCL12 AURKB FRZB TNFRSF12A NAA15 FGF7 TMED2
